Organism: Danio rerio
Source: Alliance of Genome Resources disease annotations
Evidence codes: IEA electronic annotation

Associated genes (1):
- sptan1 (spectrin alpha, non-erythrocytic 1): implicated via orthology, IEA based on SPTAN1 (Hsa)

Disease: hereditary spastic paraplegia 91
A hereditary spastic paraplegia that has material basis in heterozygous mutation in the SPTAN1 gene on chromosome 9q34.
Identifier: DOID:0070643
Synonyms: autosomal dominant spastic paraplegia 91; autosomal dominant spastic paraplegia 91 with or without cerebellar ataxia; SPG91
Parent terms: is a autosomal dominant disease; is a hereditary spastic paraplegia
